Organism: Nakaseomyces glabratus CBS 138
Source: Gene Ontology annotations
Aspect: biological process
Evidence codes: IEA electronic annotation

Genes annotated directly: acts upstream of or within, IEA (4):
CAGL0F07689g, CAGL0G03773g, CAGL0K06325g, FEN1

Further genes annotated to more specific terms (9):
CAGL0E06138g, CAGL0F06589g, CAGL0I06402g, CAGL0I09812g, CAGL0J04906g, CAGL0J05346g, CAGL0K09570g, CAGL0L10780g, CBF3D

GO term: nuclear membrane organization
A process that is carried out at the cellular level which results in the assembly, arrangement of constituent parts, or disassembly of the nuclear inner or outer membrane.
Identifier: GO:0071763
Synonyms: nuclear membrane organisation
Parent terms: is a membrane organization; part of nuclear envelope organization
Child terms with annotated genes: nuclear membrane fusion (1); nuclear membrane reassembly (3); nuclear inner membrane organization (1); mitotic nuclear membrane organization (4); nuclear membrane biogenesis (5)
